Organism: Homo sapiens
Source: DisGeNET, all sources
Class: Disease or Syndrome

Score 0.3 or more (2):
NOS3 NCF1

Score 0.1 to 0.3 (56):
MMP9 TNF CCL2 MMP2 TIMP1 TIMP2 CTSB AGER CST3 CTSK CTSS AOC3 CDKN2B-AS1 FBN1 FHIT IQSEC1 STARD13 CCDC80 CAMK2B DSCAM ELN FMO4 GBA1 HLCS PTPRD
RP1 TMOD1 PRDM2 SCARF1 PROM1 ARHGAP32 RNF144A CARHSP1 MYEOV MINK1 CNNM2 SLC47A1 DRAM1 SUSD1 BOLL LRRC3 CARD11 ANKRD44 SLC2A14 SLC35F3 LINGO2 OLFML2A CD163L1 TCF24 LDHBP1
NAPA-AS1 PCAT1 LINC00558 LINC01237 ANKRD44-IT1 LINC02130

Score below 0.1, mostly text-mined (253):
ENG COL1A2 IL6 ACE LOX PKD2 ACTB CDKN2A COL3A1 COL4A1 VCAN LIMK1 LPA PCYT1A TLR4 SOX17 CERNA3 AGT APOE EDNRA FBN2 HSPG2 IL2RG PKD1 ACSM3
TCF12 TGFB1 KLF2 THSD1 MIR143 MIR29A SERPINA3 APOA1 KLF5 CDKN2B CTNND1 CYBA CYP2C19 CFD FN1 GABPA HGF IFNG IL1A LOXL2 MYH11 NFE2L2 NFKB1 OCA2 SERPINE1
SERPINA1 PTGER2 RBBP8 SLC2A1 STAT1 VEGFA PEA15 KLK4 HDAC9 RNF213 HAVCR2 MYOCD MIR146A MIR155 ABCA1 ABCA4 ACTA2 ADCY7 PARP1 ALB ANGPT1 ANXA3 APC BIRC2 APOA2
APOB APOC2 ATP12A ATP4A BLM C3AR1 CASP3 CBR1 CBS CD14 CDH5 DECR1 DHFR DPP4 E2F4 EDN1 ESR1 ETS1 FGF1 FGF2 FLNA GYPA GYPB GYPE HCCS
HIF1A HLA-A HPGD HPN HSPA5 HTR1B IARS1 IGF1 IL1B IL2 IL10 IL12A IL12B IL17A KCNJ2 KDR LBR LDLR LGALS9 LIFR LOXL1 MAS1 MCL1 MET MMP1
MMP3 MPO MT-CO2 MTHFR MTR MYLK NF1 NF2 NOS2 NOTCH3 PCNT PIK3CA PIK3CB PIK3CD PIK3CG PLAT PLG PSG5 PTEN PTGFR PTGS2 RELA REN S100A8 S100A9
CCL3 CXCL12 SELE SLC19A1 SRPK1 STAT3 STAT4 SYT1 TCN2 TGFBI TGFBR1 TGFBR2 TGFBR3 TIMP3 TIMP4 TLR2 TM7SF2 TNFRSF1A TSC1 TWIST1 VCAM1 VHL VIP WNT3 RNF217-AS1
IFT88 H3C1 H3C4 H3C3 H3C6 H3C11 H3C8 H3C12 H3C10 H3C2 LTBP4 IRS2 TNFSF10 H3C7 GSTO1 NOS1AP TOX ARHGEF11 COQ7 PDLIM5 AKAP10 SCN11A VSIG4 ATG14 ZNF365
CARD8 TNFRSF13B ATP6V0A2 LMOD1 GREM1 SETD2 NTM NT5C3A GDE1 WWOX SAGE1 ADCY10 PRDM9 WDR48 MUC3B ACE2 ARHGEF28 GORASP1 WNK1 PDGFD ANGPTL6 LOXL4 NIFK LOXL3 INTS4
PRDM6 TMEM132B JDP2 UBR3 MYO3B COL22A1 ADAMTS15 FERD3L AGMO GASAL1 MIR145 MIR205 MIR21 MIR23B MIR25 MIR29B1 MIR29B2 MIR331 MIR448 MIR33B ANIB4 TSL TMX2-CTNND1 MIR4735 HIF1A-AS1
LINC-ROR LOC102724560 MTCO2P12

Disease: Intracranial Aneurysm
UMLS: C0007766
